visceral mesoderm-endoderm interaction involved in midgut development
Homo sapiens, Gene Ontology annotations

The process of cell-cell signaling between visceral mesoderm cells and endoderm cells that is involved in the differentiation of cells in the midgut.

Identifier: GO:0007495
Synonyms: visceral mesoderm/endoderm interaction
Parent terms: is a cell-cell signaling; part of midgut development
Aspect: biological process
Evidence codes: ISS sequence or structural similarity

Genes annotated directly (1):
- FOXL1 (forkhead box L1): involved in, ISS
